Phenotype: larval RP2 motor neuron of abdominal 2 neuromere
Species: Drosophila melanogaster
Database: FlyBase phenotype annotations (phenotypic class, or the anatomical structure affected)
Description: Larval RP2 motor neuron with its soma in the abdominal 2 neuromere. It forms type Is synapses to a muscle cell of abdominal 2 dorsal acute muscle 2 and a muscle cell of abdominal 2 dorsal oblique muscle 5 and a muscle cell of abdominal 2 dorsal oblique muscle 2 and a muscle cell of abdominal 2 dorsal acute muscle 1 and a muscle cell of abdominal 2 dorsal transverse muscle 1 and a muscle cell of abdominal 2 lateral longitudinal muscle 1 and a muscle cell of abdominal 2 dorsal oblique muscle 1 and a muscle cell of abdominal 2 dorsal acute muscle 3 and a muscle cell of abdominal 2 dorsal oblique muscle 4.
Identifier: FBbt:00002209
Synonyms: A2 MNISN-Is; A2 RP2 MN; abdominal 2 dorsal motor neuron; abdominal 2 MNISN-Is; abdominal 2 RP2 MN; abdominal 2 RP2 neuron
Parent terms: is a larval abdominal 2 neuron; is a larval A1-7-innervating RP2 motor neuron

Genes whose perturbation gives this phenotype (1):
- klu (klumpfuss): klu<212lR51C> PMID:9192868
